Organism: Homo sapiens
Source: ChEA3 tissue library, muscle
Content: genes co-expressed with the factor in samples of this tissue

Co-expressed genes (300):
OLFML3, CNN3, PAPSS1, ELK3, TSHZ3, ERLIN1, SFXN3, TRAM1L1, EVC, SH3PXD2B, PARP4, SPTLC1, SCRN1, NEK6, VANGL1, TWIST1, RPL29P19, TMEM123, EMP3, TWF1, IFI16, MAP4K4, CAPN5, TPM4, TMX1,
FRMD6, LOXL1, GLT8D1, RAB34, DCTD, TMEM248, SH3GL1, TM9SF3, GTF2E2, MRC2, FUCA2, PGD, SEPTIN11, PI4K2B, SLBP, UBE2Z, VIM, STAT6, LAMP1, TOR1A, FYN, TPST1, TRIP6, TM2D2, CHN1,
TRAM2, VKORC1, S100A3, SLC71A2, SHC1, B3GNT9, DZIP1, GAL3ST4, LASP1, RRBP1, CEP164, SMIM3, TMEM43, SRPX2, CD99, MYD88, TBC1D16, TCTN3, CD164, GOLM1, RAB13, AP3S1, DYNC1I2, NAB2, JAM3,
CMTM6, RAB31, RAP1GDS1, CNOT8, ARF6, EXTL2, TNS3, TSPAN5, KDELR2, CLMP, CAPZA1, ANTXR1, SLC25A43, TULP3, CLIC1, TMEM50A, ALCAM, EPS8, PCDHGC3, PDGFC, MOB1A, CD63, CHD3, XRN2, TAGLN2,
CRTAP, GPX8, CCBE1, RASA3, MYOF, CDC25B, CNOT12, PRDM8, SEC24D, PLCB3, TGFBR2, STAT2, FAM3C, KYAT3, PARVA, ADAMTS2, EVC2, GOLPH3, AIDA, ARCN1, IKBIP, VEGFC, NIBAN2, HPS3, RCN3,
TNFRSF1A, TRAM1, RUNX2, SMIM15, SLC71A1, SCN8A, BAX, VPS4B, COL6A2, ABL1, STT3A, ARFGAP3, LDAH, MICAL1, FTSJ1, TOP1MT, HEXB, CYFIP1, EIF2AK4, BASP1, RBPJ, THY1, KIRREL1, LDLRAD3, MARVELD1,
GNAI2, SLC39A1, PLD2, STX2, PDIA6, PRKD1, PTPRA, SEPTIN2, SLC2A10, PDIA3, CUZD1, SLC39A6, GANAB, GNS, PON2, NQO1, CREB3L1, SRP72, ACTN4, SOAT1, VAV2, RIC8A, ANKRD13A, ADSS2, GCNT1,
TXLNA, TM9SF1, ARHGEF19, TBL2, SEPTIN10, ADAM10, SEC31A, TMBIM6, PDLIM4, PTGFR, COL6A1, PPP1R18, APPL2, MGAT1, GNL1, CORO1C, CNN2, CLTA, NCBP2, RBM15B, RAB8A, ARHGEF18, P4HA2, TRIM26, SEPTIN9,
IQGAP1, PXK, COPB1, VGLL3, S100A5, RALB, RP11-686D22.3, GASK1B, SYDE1, PTK7, TBC1D2B, GGH, PRKCSH, SHFL, HIF1A, YWHAB, ELOVL5, APMAP, CERS2, CDC50A, CDR2L, RECQL, CD82, TMSB10, GLYATL2,
ZSCAN12P1, PXDN, RP11-100G15.7, WNT5A, FAF2, DENND2B, PSEN1, C4orf46, MAP4K5, C14orf132, CAPG, DOK1, CNP, GLB1, RNF24, CTHRC1, TM9SF2, DOCK1, STK17B, ITGB5, BCL2L1, FAM114A1, PRMT2, SPATS2L, RAB35,
LPIN2, POGLUT3, LRRC17, ALG2, TGOLN2, ACTB, DNAJC14, CDK2AP1, TMEM39A, COPB2, HLA-A, GNAI1, ADAM9, RAB5C, WIPF1, SPIN1, SNX6, SCARB2, EXOC1, SHKBP1, AC108463.2, PRRC1, UBLCP1, CCNG2, ANTXR2,
ODF2, C5orf15, SEC61A1, ZNF668, PTPN9, FOXO3B, SHISA5, FN1, CAP1, SS18, CAPN2, AP3B1, TMX3, TRAF7, ASAP2, UNC93B1, LAYN, BZW1, MINPP1, ECM1, CTTN, RNF182, RAB1A, LTBR, SURF4

Transcription factor: SNAI2 (snail family transcriptional repressor 2)
